Compound: amsacrine
Species: Homo sapiens
Database: DrugCentral

Targets (7):
- CYP2D6 (cytochrome P450 family 2 subfamily D member 6 (gene/pseudogene)): pKi 5.12; enzyme
- KCNH2 (potassium voltage-gated channel subfamily H member 2): pIC50 6.68; ion channel
- SLC22A1 (solute carrier family 22 member 1): pIC50 5.3; transporter
- TOP1 (DNA topoisomerase I): pIC50 7.43; enzyme
- TOP1MT (DNA topoisomerase I mitochondrial): pIC50 7.43; enzyme
- TOP2A (DNA topoisomerase II alpha): pIC50 5; enzyme
- TOP2B (DNA topoisomerase II beta): pEC50 4.96; enzyme
